Organism: Homo sapiens
Source: GenCC gene-disease validity submissions

Genes (1):
- NT5C3A (5'-nucleotidase, cytosolic IIIA): definitive (autosomal recessive, Ambry Genetics); strong (autosomal recessive, Labcorp Genetics (formerly Invitae)) PMID:11369620 PMID:12580951; supportive (autosomal recessive, Orphanet) PMID:11369620 PMID:12714505; definitive (autosomal recessive, G2P); 1 more

Disease: hemolytic anemia due to pyrimidine 5' nucleotidase deficiency
Identifier: MONDO:0009946
